Organism: Mus musculus
Source: MSigDB 2026.2.Mm, GO molecular function

Members (221):
Asb16 Klhl15 Dcaf13 Cdc20 Ipp Pef1 Socs7 Rbp2 Fbxo32 Pramel5 Sel1l Fbxl12 Ccin Klhl21 Pan3 Asb9 Wdr6 Rictor Fbxo44 Fbxo22 Pramel35 Sh3bgrl Lztr1 Pramel13 Klhl2
Klhl32 Rptor Tmem30b Pramel33 Nmnat2 Spsb3 Ambra1 Ppp2r2b Paqr3 Fbxl4 Pcmtd1 Klhl9 Klhl36 Pramel7 Klhl13 Fem1b Ppp2r2d Asb18 Fem1c Adrm1b Pramel18 Pramel30 Fbxo9 Kbtbd3 Fbxl19
Oog3 Pramel43 Fbxw8 Skp1 Cdc23 Vhl Pramel26 Pramel46 Pramel11 Fbxw7 Ccnf Kif12 Pramel32 Klhl1 Fbxl17 Pramel12 Fbxw4 Klhl30 Pramel24 Klhl26 Dtx3l Fbxo7 Klhl24 Pramel53 Rhobtb2
Klhl29 Pramel41 Rab40b Chm Pramel40 Trim55 Wdr77 Fbxo42 Pramel21 Spsb4 Dcaf1 Klhl7 Asb1 Fbxo24 Fbxo46 Kbtbd12 Lalba Spsb2 Ivns1abp Pramel25 Suv39h2 Hsp90aa1 Socs2 Fbxl21 Ubr4
Klhl8 Klhdc1 Pnkp Fbxl6 Spsb1 Fem1a Pramel16 Klhl38 Ppp2r2c Lrrc58 Skp2 Tmem30a Tut1 Klhl4 Kctd13 Pramel29 Arrdc4 Klhl12 Appbp2 Klhl41 Armc5 Fbxl22 Fbxo38 Kbtbd7 Pramel22
Znrd2 Klhl35 Asb14 Pramel20 Fbxo45 Prr3 Klhl20 Pdcd6 Ercc8 Pramel15 Klhl6 Fbxo31 Asb11 Gfi1 Mapkap1 Cdc16 Pabpn1 Nmnat1 Kctd17 Arrdc1 Kctd10 Klhl18 Fbxw11 Pramel31 Fbxl8
Enc1 Fbxo4 Klhl3 Oog1 Klhl28 Pramel47 Cdk5rap3 Klhl11 Epc1 Crbn Klhl40 Hpf1 Smad6 Klhl22 Gan Kbtbd8 Pramel42 Eme2 Klhl17 Ankrd9 Det1 Smad7 Kbtbd2 Ppp2r2a Fbxo48
A1cf Pramel44 Pramel45 Kbtbd6 Rab40c Rbm47 Klhdc3 Dcaf12 Pramel28 Klhl23 Axin1 Herpud1 Klhl25 Ppp1r10 Adrm1 Lrrc75a Cdc27 Tmem30c Klhl10 Pramel38 Asb7 Zswim8 Btrc Keap1 Pramel14
Anapc7 Trpc4ap Fzr1 Fbxo3 Pramel51 Tnfaip1 Klhdc2 Pramel1 Pramel23 Fem1al Qtrt2 Fbxl3 Pramel19 Rragc Magi3 Fbxl2 Fbxo11 Klhdc10 Oog2 Fbxo28 Fbxo10

Set: GOMF_ENZYME_SUBSTRATE_ADAPTOR_ACTIVITY
enzyme-substrate adaptor activity
Exact source: GO:0140767
